neonatal diabetes mellitus with congenital hypothyroidism
Mus musculus, Alliance of Genome Resources disease annotations

A neonatal diabetes that is characterized by intrauterine growth retardation, hypothyroidism and onset of nonimmune diabetes mellitus within the first few weeks of life, and that has material basis in homozygous or compound heterozygous mutations in the GLIS3 gene on chromosome 9p24.

Identifier: DOID:0060638
Synonyms: NDH; NDH syndrome
Parent terms: is a congenital hypothyroidism; is a autosomal recessive disease; is a neonatal diabetes mellitus
Evidence codes: IEA electronic annotation; TAS traceable author statement

Associated genes (1):
- Glis3 (GLIS family zinc finger 3): implicated, TAS (Glis3<tm1Hiha>) PMID:19481545; TAS (Glis3<tm1Amj>) PMID:19273592 | implicated via orthology, IEA based on GLIS3 (Hsa)
